HIVEP1 (human)
Homo sapiens, Enrichr library TRANSFAC and JASPAR PWMs

Set type: genes with a predicted binding motif of a transcription factor near the promoter
Resource: http://jaspar.genereg.net/html/DOWNLOAD/

Genes (218):
ADH1A, GFRA1, NFKB1, TRPV2, LCE1C, ADGRF1, SLC35E3, RIN2, DCST1, TSC22D1, C1orf116, SPX, IQSEC3, CFHR1, LRPAP1, RBPJ, CEP170B, CSRNP3, FANCA, PANX1, OCIAD2, ASTN2, RAB43, MARK1, CATSPERB,
ALB, MBNL2, MYB, RRM2B, SMAD3, GNB3, RC3H2, NFKBIB, PAN2, TRIM61, GINM1, C1QTNF6, UBD, NOX4, RBM45, ENO1, CFHR2, H2AC6, IL36G, C1orf35, AGAP2, MS4A7, RUNX3, IL1B, SCRT1,
IKBKB, AWAT1, CBFA2T3, KRTAP5-9, IL17C, FBXL8, CD200R1, PHOX2B, ZNF133, FRY, LMTK2, NOVA2, GSTT1, ZGPAT, RNF25, WNT8A, SIRT2, TSPEAR, PID1, TGIF1, ANOS1, EGF, NLGN4Y, DAPP1, FBXO15,
VPS52, STK39, OLFM2, MICAL3, FGF1, COL7A1, SNRPC, DUSP15, CCND3, TBC1D5, MOCS1, KRTAP12-4, TAS2R5, TBL1X, KCNIP4, TANK, FAM193B, CYB5R3, GUCA2A, MID1, SLC30A6, MCHR1, CIMIP1, PPP1R12C, REG3G,
C8orf48, RBM46, MMD, FZD6, TSLP, GPER1, EDDM3A, DGKI, PRMT2IP, LGALS12, SLC7A9, OAS3, CCL27, MAPRE2, NLGN1, ARL5B, STARD13, PRAP1, ISG20, ATP5PB, GSTM2, GSTP1, MAJIN, FRMD3, CDC20,
SOX1, LOC286238, TFEB, CFAP299, ZNF585A, WDR44, PATZ1, DRC12, RBM38, BDNF, CPSF6, COL5A1, TIMM21, MCF2L, RAB5A, COPZ2, ZNF583, TCEAL3, LY6K, REV3L, UHMK1, DRAM2, KCNJ18, NFIB, COPS4,
TRIM38, PTGIR, ARFGAP2, SRC, DUSP10, NRXN2, PHACTR3, MPPE1, KCTD2, PLEKHB2, TPT1, DUOX1, FAM110B, MOB4, GLIPR2, ZWILCH, TUBB6, NAALAD2, GALNT14, MYO6, RPL4, STMN2, RPP25L, CFLAR, RMDN1,
CFAP157, VPS26B, KNDC1, CNTNAP5, VARS2, DHRS7B, ANXA1, AXDND1, TMEM144, TBATA, TXNDC5, NR1H2, REL, THAP2, ALDOB, DDR1, AIM2, IFNB1, ADAMTS5, PTBP3, LTBP2, ODC1, GP2, RAB31, ARMCX3,
KREMEN2, MKNK2, NRGN, CFB, CD47, CXCL10, STK24, NUCKS1, NUB1, STAT6, ARHGAP33, ZNF44, CCDC124, GORAB, DYNLRB1, TSPAN31, ZNF365, FAM3D
